Transcription factor: FOXR2 (forkhead box R2)
Species: Homo sapiens
Database: ChEA3 tissue library, muscle
Content: genes co-expressed with the factor in samples of this tissue

Co-expressed genes (300):
RP11-310K10.1, NR1H5P, ICE2P2, SGO1P2, RP11-313I2.5, MBL2, REG1CP, DDX43P2, ZNF519P1, CUL4AP1, SLC13A1, PPP4R3C, S100A7A, RP11-560L11.1, RP4-800O15.3, F13B, GOLGA8G, RP11-189G24.2, PNPT1P2, XXYAC-YR12DB5.1, RP11-25D10.2, SLCO1B3, C2orf69P2, AC009541.1, SPATA31D4,
SLC20A1P2, GS1-466O4.5, RP11-104C4.6, RP3-428A13.1, ADAM30, RP11-629F19.1, DCAF8L1, ANKRD30A, VN1R7P, AC062022.1, XXBAC-BPG111L9.11, OR12D3, MTND5P29, SAGE4P, C3P1, CHIA, LARP1BP3, CETN1, TRIM77, KRABD5P1, CLDN16, RP11-104C4.2, STPG2, RP11-355I22.8, OOSP2,
RP11-618M23.1, RP11-192B18.1, NEUROD6, KYNUP1, DNAH12, FMO11P, PLCZ1, HAUS6P2, CDC27P3, OR10C1, TMCO5A, CH17-125A10.1, MRE11P1, BX072566.1, IFNA6, AGXT2, CXADRP3, CNBD1, RP11-166J5.1, RP11-574M7.1, RP11-56P9.10, ANKRD30BP2, MGAT4D, SLC24A5, MTND5P17,
CH17-13I23.1, MAP3K19, SPATA31D2P, ADAM24P, HSF5, AKR1B10P2, KMO, CKAP2P1, AC008565.1, CCDC73, RP11-380D15.2, CDC27P1, RP11-407P18.1, SLC6A14, RP11-90K18.1, SEMG2, AMY1A, AP000403.3, AC026369.1, DEFT1P, RP11-64D22.1, GXYLT1P2, ZPBP, CCER1, RP11-336F14.1,
PHKBP1, RAB6C-AS1, EFCAB6, LL0XNC01-177E8.2, OR4G1P, USP17L11, OR4A14P, MROH2B, ADAM20P3, GS1-54N10.1, SLC18A1, WDR72, FOXD4L5, FUT9, RP11-497J7.4, MTCO3P39, TDRD15, AADACL2, MORC1, RNF17, OR6C65, RBPJP2, C1orf141, MS4A13, ZNF971P,
GRM5, KCNH5, RP11-568G20.2, XKR9, NPAP1P6, RP11-698E18.1, TPD52L3, UGT2B25P, DTHD1, OPRM1, TEX11, LRRC63, RP11-153M7.3, BAGE2, PAK5, SLCO1A2, FAM9B, OR11A1, TEX13C, ANKRD20A8P, GABRG1, ROPN1, DEUP1, RP11-748H22.2, SPMIP7,
RP11-613G13.1, SLC9C2, PPIAL4G, RP11-342F21.1, E2F6P3, NEUROD4, CIBAR2, AC105342.1, GABRG3, DRC7, ADAM29, RP11-362I1.2, LDHAL6CP, MTCO1P1, TCP10L3, OR2J1, AGGF1P10, LRRIQ1, ABCC13, CDK4P1, C2orf69P3, CFHR5, HTN3, DOCK11P1, ANKRD20A3P,
OR7E94P, UGT8, MAS1, ZFRP1, PCSK5, RP11-566K19.8, RP11-526D8.7, ATP5MGL, KSR2, GRAMD4P3, SPATA31D1, RP11-209M4.1, SLC5A8, RP11-472F21.1, CYSLTR1, CPXCR1, KCNV1, GRIN2B, RP3-358H7.1, DSG4, ADAM7, C2orf78, SLC9A4, SIGLECL1, CYP2C9,
DNAH6, SLC17A6, OPALIN, ANKRD36BP2, HTN1, SEPTIN14, POU6F2, PCDHA4, EYS, ARHGAP42P5, LANCL3, SPANXN1, ROCK1P1, CALB1, GLYATL1, ADAM18, ARHGAP42P4, AC018717.2, HYDIN, HERC2P5, FTO, TEX15, MORC4, ANKEF1, ADAM2,
REXO1L1P, HERC2P8, ABCA13, RP11-402K9.1, CDH7, ST8SIA3, MTND2P39, SLC15A5, RAD51AP2, DCDC1, AC073065.3, RP11-153I24.5, RP11-241F15.3, BOD1L2, SERTAD4BP, TBC1D8B, PCDH11X, TMEM45A, OR5T1, MAB21L3, SLAMF7, CFAP54, PIK3C2G, PACRGL, CTD-2014N11.2,
DNAH8, UGT2A1, AP002962.1, ELL2P3, DUX4L26, TDRD12, TCTN1, CRIPTO3, SUCLA2P2, SPC25, LECT2, SLC22A8, BNIP3P41, ASB3, RP11-460G11.2, UTS2B, BLOC1S6, SPATA31A3, TMEM212, ATP5F1AP10, SKINT1L, FAM135B, ODF2L, RP11-749H20.3, POTEI,
IYD, MGAT4C, ZC3H11D, GOLGA6L22, RP11-128B16.5, RP1, CFAP43, TBC1D32, OR4A19P, DLGAP2, NAALADL2, CTXN2, XKR4, SLC9B1P2, GLIPR1L2, CCDC122, ZNF72BP, ORC4, RP11-14J7.7, ELAVL4, POU2AF1, SUCLG2P4, CT476828.21, CT476828.5, TCAF2
